Curated gene-disease associations, DisGeNET
Organism: Homo sapiens

TOENAIL DYSTROPHY, ISOLATED: COL7A1
TOOTH AGENESIS, SELECTIVE, 4 (disorder): WNT10A
TOOTH AGENESIS, SELECTIVE, 7: LRP6
TOOTH AGENESIS, SELECTIVE, 8: WNT10B
TOOTH AGENESIS, SELECTIVE, 9: GREM2
TORG-WINCHESTER SYNDROME: MMP2
TOWNES-BROCKS SYNDROME 1: SALL1
TOWNES-BROCKS SYNDROME 2: DACT1
TRANSCRIPTION OF PLASMINOGEN ACTIVATOR INHIBITOR, MODULATOR OF: SERPINE1
TREACHER COLLINS SYNDROME 2: POLR1D
TREMOR, HEREDITARY ESSENTIAL, 1: DRD3
TREMOR, HEREDITARY ESSENTIAL, 4: FUS
TREMOR, HEREDITARY ESSENTIAL, 5: TENM4
TRICHOHEPATOENTERIC SYNDROME 1: TTC37
TRICHOHEPATOENTERIC SYNDROME 2: SKIV2L
TRICHOHEPATONEURODEVELOPMENTAL SYNDROME: CCDC47
TRICHOTHIODYSTROPHY 2, PHOTOSENSITIVE: ERCC3
TRICHOTHIODYSTROPHY 3, PHOTOSENSITIVE: GTF2H5
TRICHOTHIODYSTROPHY 5, NONPHOTOSENSITIVE: RNF113A
TRICHOTHIODYSTROPHY 6, NONPHOTOSENSITIVE: GTF2E2
TRIGONOCEPHALY 2: FREM1
TROPICAL CALCIFIC PANCREATITIS: SPINK1, CTRC
TUBEROUS SCLEROSIS 1 (disorder): TSC1, TSC2
TUBEROUS SCLEROSIS 2 (disorder): TSC2, IFNG
TUMOR PREDISPOSITION SYNDROME: BAP1
TUMORAL CALCINOSIS, HYPERPHOSPHATEMIC, FAMILIAL: GALNT3, KL, FGF23
TUMORAL CALCINOSIS, HYPERPHOSPHATEMIC, FAMILIAL, 1: GALNT3, FGF23, KL
TUMORAL CALCINOSIS, HYPERPHOSPHATEMIC, FAMILIAL, 2: FGF23
TUMORAL CALCINOSIS, HYPERPHOSPHATEMIC, FAMILIAL, 3: KL
TYLOSIS WITH ESOPHAGEAL CANCER: RHBDF2
Talipes Calcaneovalgus: HOXD10
Tall stature: NPR3
Tangier Disease: ABCA1
Tangier Disease Neuropathy: ABCA1
Taste Disorder, Anterior Tongue: FAS, OXT
Taste Disorder, Posterior Tongue: FAS, OXT
Taste Disorder, Primary: FAS, OXT
Taste Disorder, Primary, Bitter: FAS, OXT
Taste Disorder, Primary, Salt: FAS, OXT
Taste Disorder, Primary, Sweet: FAS, OXT
